growth hormone excess
Homo sapiens, Harmonizome dataset HPO Gene-Disease Associations

Link: http://compbio.charite.de/hpoweb/showterm?id=HP:0000845
Set type: phenotype
Association: gene-phenotype associations by mapping disease genes to disease phenotypes
Measurement: association by data aggregation

Genes (13):
AGPAT2, AIP, BSCL2, CAV1, CDKN1B, FOS, GNAS, HPGD, INSR, MEN1, PRKAR1A, SLCO2A1, SSTR5
